# albuminuria

Organism: Homo sapiens
Source: Harmonizome dataset GeneRIF Biological Term Annotations
Set type: biological term
Association: gene-biological term associations from literature-supported statements describing functions of genes
Measurement: association by literature curation

The presence of albumin in the urine, an indicator of KIDNEY DISEASES. (Experimental Factor Ontology, EFO_0004285)

Genes (49):
CCL2 HGF ADIPOQ CUBN CRP PTER RETN NOS3 CP CD248 LCN2 NSA2 ANGPTL2 GAS6 SELP HAVCR1 AHSG ALB LEP VNN1 FLT1 ACE HMGB1 DCN MYH9
PTX3 VDR VEGFA AGER GIPC1 TJP1 CST3 NPHS2 CCN2 ADD1 PPARG ROCK1 FGF23 CHI3L1 CCL5 LRP2BP AIF1 ESAM SPP1 GDF15 ACE2 MIR29A TF EPO
